GO term: positive regulation of chemotaxis
Species: Bos taurus
Database: Gene Ontology annotations
Description: Any process that activates or increases the frequency, rate or extent of the directed movement of a motile cell or organism in response to a specific chemical concentration gradient.
Identifier: GO:0050921
Synonyms: up regulation of chemotaxis; up-regulation of chemotaxis; upregulation of chemotaxis
Parent terms: is a positive regulation of response to external stimulus; is a positive regulation of locomotion; is a regulation of chemotaxis
Regulates: positively regulates chemotaxis
Child terms with annotated genes: positive regulation of leukocyte chemotaxis (38); positive regulation of axon extension involved in axon guidance (3); positive regulation of positive chemotaxis (9); positive regulation of smooth muscle cell chemotaxis (1); positive regulation of cell chemotaxis to fibroblast growth factor (3); positive regulation of endothelial cell chemotaxis (11)
Aspect: biological process
Evidence codes: IBA biological aspect of ancestor; IEA electronic annotation; ISS sequence or structural similarity

Genes annotated directly (5):
- CXCR3 (C-X-C motif chemokine receptor 3): involved in, ISS
- F2RL1 (F2R like trypsin receptor 1): involved in, IEA; ISS
- PPM1F (protein phosphatase, Mg2+/Mn2+ dependent 1F): involved in, ISS; IEA
- RARRES2 (retinoic acid receptor responder 2): involved in, IEA; ISS; IBA
- TGFB1 (transforming growth factor beta 1): involved in, IEA; ISS

Genes annotated directly: involved in, IEA (5):
- CXCL12 (C-X-C motif chemokine ligand 12)
- PDGFRB (platelet derived growth factor receptor beta)
- STX3 (syntaxin 3)
- CCL26 (C-C motif chemokine ligand 26)
- THBS1 (thrombospondin 1)

Further genes annotated to more specific terms (53):
- CCL3 (chemokine (C-C motif) ligand 3)
- LGMN (legumain)
- CCR6 (C-C motif chemokine receptor 6)
- DSCAM (DS cell adhesion molecule)
- CREB3 (cAMP responsive element binding protein 3)
- A0AAA9TJD5
- OXSR1 (oxidative stress responsive kinase 1)
- RIPOR2 (RHO family interacting cell polarization regulator 2)
- LOC529196 (C-C chemokine receptor type 1-like)
- WNK1 (WNK lysine deficient protein kinase 1)
- FGF18 (fibroblast growth factor 18)
- MCU (mitochondrial calcium uniporter)
- C1QBP (complement C1q binding protein)
- ADAM10 (ADAM metallopeptidase domain 10)
- VEGFB (vascular endothelial growth factor B)
- SWAP70 (switching B cell complex subunit SWAP70)
- HSPB1 (heat shock protein family B (small) member 1)
- PGF (placental growth factor)
- SMOC2 (SPARC related modular calcium binding 2)
- ADAM17 (ADAM metallopeptidase domain 17)
- IL16 (interleukin 16)
- DNM1L (dynamin 1 like)
- NCKAP1L (NCK associated protein 1 like)
- CX3CR1 (C-X3-C motif chemokine receptor 1)
- PTN (pleiotrophin)
- S100A14 (S100 calcium binding protein A14)
- PRKD2 (protein kinase D2)
- SCG2 (secretogranin II)
- VEGFA (vascular endothelial growth factor A)
- RAC1 (Rac family small GTPase 1)
- FGF2 (fibroblast growth factor 2)
- CCR1 (C-C motif chemokine receptor 1)
- FGF16 (fibroblast growth factor 16)
- P2RX4 (purinergic receptor P2X 4)
- PRKD1 (protein kinase D1)
- MSTN (myostatin)
- CCL5 (C-C motif chemokine ligand 5)
- EDN2 (endothelin 2)
- IL23A (interleukin 23 subunit alpha)
- PTK2B (protein tyrosine kinase 2 beta)
- CCR2 (C-C motif chemokine receptor 2)
- CXCL10 (C-X-C motif chemokine ligand 10)
- CMKLR1 (chemerin chemokine-like receptor 1)
- MET (MET proto-oncogene, receptor tyrosine kinase)
- ZNF580 (zinc finger protein 580)
- CXCL17 (C-X-C motif chemokine ligand 17)
- AIF1 (allograft inflammatory factor 1)
- KDR (kinase insert domain receptor)
- MEGF8 (multiple EGF like domains 8)
- CXCL8 (C-X-C motif chemokine ligand 8)
- CD74 (CD74 molecule)
- BMPR2 (bone morphogenetic protein receptor type 2)
- WNT5A (Wnt family member 5A)
